microRNA set: mast cell differentiation (GO:0060374)
Species: Rattus norvegicus
Database: miEAA, GO Annotations indirect mature

microRNAs (1):
- rno-miR-193b-3p
